Organism: Pseudomonas aeruginosa PAO1
Source: Gene Ontology annotations
Aspect: biological process
Evidence codes: IBA biological aspect of ancestor; IEA electronic annotation

Genes annotated directly: involved in, IEA (4):
- glk (glucokinase)
- pgm (2,3-bisphosphoglycerate-independent phosphoglycerate mutase)
- fda (fructose-1,6-bisphosphate aldolase)
- gap

Genes annotated directly: involved in, IEA; IBA (6):
- pykA (pyruvate kinase)
- pgi (glucose-6-phosphate isomerase)
- eno (enolase)
- pykF (pyruvate kinase)
- pgk (phosphoglycerate kinase)
- tpiA (triosephosphate isomerase)

GO term: glycolytic process
The chemical reactions and pathways resulting in the breakdown of a carbohydrate into pyruvate, with the concomitant production of a small amount of ATP and the reduction of NAD(P) to NAD(P)H. Glycolysis begins with the metabolism of a carbohydrate to generate products that can enter the pathway and ends with the production of pyruvate. Pyruvate may be converted to acetyl-coenzyme A, ethanol, lactate, or other small molecules.
Identifier: GO:0006096
Parent terms: is a pyruvate metabolic process; is a generation of precursor metabolites and energy; is a carbohydrate catabolic process; is a pyridine nucleotide catabolic process; is a ADP catabolic process; is a ATP metabolic process; is a nicotinamide nucleotide metabolic process; part of aerobic respiration
